Organism: Homo sapiens
Source: Enrichr library BioPlex 2017
Set type: proteins that physically interact with the named protein or belong to its complex
Resource: http://bioplex.hms.harvard.edu/

Genes (12):
ADD2, BLMH, FKBP15, HSPB8, KERA, LZTR1, NCOA5, PDLIM1, SIRT2, TJP2, VWA8, ZNF517

Gene list: NUDT12
